Organism: Homo sapiens
Source: HGNC gene groups

Members (7):
ACVR1, ACVR1B, ACVR1C, ACVRL1, BMPR1A, BMPR1B, TGFBR1

Gene group: Type 1 receptor serine/threonine kinases
References: PMID:27638177.
Identifier: HGNC group 345
Parent terms: subgroup of Receptor serine/threonine kinase family (RSTK)
